Organism: Rattus norvegicus
Source: Gene Ontology annotations
Aspect: biological process
Further genes annotated only to more specific terms: 347
Evidence codes: IBA biological aspect of ancestor; IDA direct assay; IEA electronic annotation; IMP mutant phenotype; ISO sequence orthology; ISS sequence or structural similarity

Genes annotated directly (19):
- Actl6a (actin-like 6A): acts upstream of or within, ISO | involved in, IEA; ISO
- Arid1a (AT-rich interaction domain 1A): acts upstream of or within, ISO | involved in, IEA; ISO
- Baz1b (bromodomain adjacent to zinc finger domain, 1B): acts upstream of or within, ISO | involved in, IEA; IBA; ISO
- Brdt (bromodomain testis associated): acts upstream of or within, ISO | involved in, IDA PMID:22215678; IBA; ISO
- Chd1 (chromodomain helicase DNA binding protein 1): acts upstream of or within, ISO | involved in, ISO
- Chd5 (chromodomain helicase DNA binding protein 5): involved in, IEA; ISS; IBA; ISO
- Chd7 (chromodomain helicase DNA binding protein 7): acts upstream of or within, ISO | involved in, IBA
- Chd8 (chromodomain helicase DNA binding protein 8): involved in, IEA; ISS; IBA; ISO
- Chtop: involved in, ISS; IBA; ISO
- Hnf1a (HNF1 homeobox A): acts upstream of or within, ISO | involved in, ISO
- Npm2 (nucleophosmin/nucleoplasmin 2): acts upstream of or within, ISO | involved in, ISO
- Nr3c1 (nuclear receptor subfamily 3, group C, member 1): involved in, IMP PMID:12917342
- Padi4 (peptidyl arginine deiminase 4): involved in, ISS; IBA; ISO
- Rest (RE1-silencing transcription factor): involved in, IMP PMID:22371606
- Satb1 (SATB homeobox 1): acts upstream of or within, ISO | involved in, IEA
- Satb2 (SATB homeobox 2): acts upstream of or within, ISO | involved in, IEA; IBA
- Smarca4: acts upstream of or within, ISO | involved in, IDA PMID:9001244; ISO
- Smarca5: acts upstream of or within, ISO | involved in, IEA; ISO
- Tnp1 (transition protein 1): involved in, ISS; IBA; IEA; ISO

Genes annotated directly: involved in, IBA (69):
LOC134484169 Hmgb2l2 Dek Hmgb4l7 LOC134485624 Chd6 Kdm4b Srcap Kdm7a Hmgb4l9 Prmt9 LOC120099255 Ttn Hmgb1l1 Hmgb1l2 LOC108352140 Kat2a Tada2b Hmgb2l1 Psip1 Vps72 Brd3 Kdm5b Hdgfl2 Hmgb4l8
LOC103690904 LOC103694587 Prmt2 Tada2a LOC134478941 Hmgb4l2 LOC108349258 Npm3 LOC134483981 Hcfc1 Prmt1 LOC120099313 Kdm4d LOC120099272 Phf2 Yeats2 Kdm4c Brd2 Cfdp1 Carm1 Prmt3 Kdm5d Hmgb2 Padi2 Hdgf
Hcfc2 Hmgb4l1 Phf14 AABR07055527.1 Hmgb1 Hmgb1l5 Phf8 Hmgb4l6 Hmgb4l5 Prmt7 Kdm4a Hmgb1l3 Phf8l AABR07025089.1 LOC108350839 Mllt6 Npm1 Hmgb4l4 Brd1

Genes annotated directly: involved in, IEA; ISO (38):
- Ino80b (INO80 complex subunit B)
- Ruvbl2 (RuvB-like AAA ATPase 2)
- Smarcc1
- Ep300 (EP300 lysine acetyltransferase)
- Znhit1 (zinc finger, HIT-type containing 1)
- Baz1a (bromodomain adjacent to zinc finger domain, 1A)
- Fam170a (family with sequence similarity 170, member A)
- Nfkbiz (NFKB inhibitor zeta)
- Nfrkb (nuclear factor related to kappa B binding protein)
- Kdm6b (lysine demethylase 6B)
- Kdm6a (lysine demethylase 6A)
- Rsf1
- Zfp827 (zinc finger protein 827)
- Smarca1
- Prmt5 (protein arginine methyltransferase 5)
- Zbtb1 (zinc finger and BTB domain containing 1)
- Mta3 (metastasis associated 1 family, member 3)
- Vrk1 (VRK serine/threonine kinase 1)
- Ezh1 (enhancer of zeste 1 polycomb repressive complex 2 subunit)
- Mier1 (MIER1 transcriptional regulator)
- Pih1d1 (PIH1 domain containing 1)
- Cecr2 (CECR2, histone acetyl-lysine reader)
- Mbd3 (methyl-CpG binding domain protein 3)
- Pwwp2b (PWWP domain containing 2B)
- Mta2 (metastasis associated 1 family, member 2)
- Phc1 (polyhomeotic homolog 1)
- Nipbl (NIPBL, cohesin loading factor)
- Mbd2 (methyl-CpG binding domain protein 2)
- Smarcd3
- Smarcc2
- Smarcad1
- Tbr1 (T-box brain transcription factor 1)
- Eomes (eomesodermin)
- Pwwp2a (PWWP domain containing 2A)
- Smarcd1
- Gatad2b (GATA zinc finger domain containing 2B)
- Bptf (bromodomain PHD finger transcription factor)
- Ino80d (INO80 complex subunit D)

Genes annotated directly: involved in, IEA (117):
- Arid1b (AT-rich interaction domain 1B)
- Ash1l (ASH1 like histone lysine methyltransferase)
- Atm (ATM serine/threonine kinase)
- Atr (ATR checkpoint kinase)
- Atxn3 (ataxin 3)
- Aurka (aurora kinase A)
- Aurkb (aurora kinase B)
- Brpf3 (bromodomain and PHD finger containing, 3)
- Bub1 (BUB1 mitotic checkpoint serine/threonine kinase)
- Ccnb1 (cyclin B1)
- Cdk1 (cyclin-dependent kinase 1)
- Cdk2 (cyclin dependent kinase 2)
- Cdk5 (cyclin-dependent kinase 5)
- Clock (clock circadian regulator)
- Crebbp (CREB binding lysine acetyltransferase)
- Dcaf1 (DDB1 and CUL4 associated factor 1)
- Dmap1 (DNA methyltransferase 1-associated protein 1)
- Dyrk1a (dual specificity tyrosine phosphorylation regulated kinase 1A)
- Ercc6
- Eya1 (EYA transcriptional coactivator and phosphatase 1)
- Eya2 (EYA transcriptional coactivator and phosphatase 2)
- Eya3 (EYA transcriptional coactivator and phosphatase 3)
- Ezh2 (enhancer of zeste 2 polycomb repressive complex 2 subunit)
- Fbl (fibrillarin rRNA 2'-O-methyltransferase)
- Fbll1 (fibrillarin like rRNA 2'-O-methyltransferase 1)
- Gtf3c4 (general transcription factor IIIC subunit 4)
- Haspin (histone H3 associated protein kinase)
- Hdac10 (histone deacetylase 10)
- Hdac11 (histone deacetylase 11)
- Hdac7 (histone deacetylase 7)
- Hipk4 (homeodomain interacting protein kinase 4)
- Hira (histone cell cycle regulator)
- Hltf (helicase-like transcription factor)
- Hr (HR, lysine demethylase and nuclear receptor corepressor)
- Huwe1 (HECT, UBA and WWE domain containing E3 ubiquitin protein ligase 1)
- Ing3 (inhibitor of growth family, member 3)
- Ing4 (inhibitor of growth family, member 4)
- Jade1 (jade family PHD finger 1)
- Jade2 (jade family PHD finger 2)
- Jak2 (Janus kinase 2)
- Jmjd1c (jumonji domain containing 1C)
- Kat14 (lysine acetyltransferase 14)
- Kdm2a (lysine demethylase 2A)
- Kdm3a (lysine demethylase 3A)
- Kdm3b (lysine demethylase 3B)
- Kdm5c (lysine demethylase 5C)
- Kdm8 (lysine demethylase 8)
- Kmt2c (lysine methyltransferase 2C)
- Kmt5b (lysine methyltransferase 5B)
- Kmt5c (lysine methyltransferase 5C)
- LOC120093070 (PHD finger protein 11-like)
- LOC120093163 (PHD finger protein 11-like)
- Map3k7 (mitogen activated protein kinase kinase kinase 7)
- Meaf6 (MYST/Esa1-associated factor 6)
- Mecom (MDS1 and EVI1 complex locus)
- Med24 (mediator complex subunit 24)
- Mettl8 (methyltransferase 8, tRNA N3-cytidine)
- Mier2 (MIER family member 2)
- Mindy2 (MINDY lysine 48 deubiquitinase 2)
- Mst1 (macrophage stimulating 1)
- Myd88 (MYD88, innate immune signal transduction adaptor)
- Naa40 (N(alpha)-acetyltransferase 40, NatD catalytic subunit)
- Naa50 (N(alpha)-acetyltransferase 50, NatE catalytic subunit)
- Nat8f3 (N-acetyltransferase 8 (GCN5-related) family member 3)
- Ncoa3 (nuclear receptor coactivator 3)
- Nsd1 (nuclear receptor binding SET domain protein 1)
- Nsd2 (nuclear receptor binding SET domain protein 2)
- Nsd3 (nuclear receptor binding SET domain protein 3)
- Ntmt1 (N-terminal Xaa-Pro-Lys N-methyltransferase 1)
- Oga (O-GlcNAcase)
- Pbrm1 (polybromo 1)
- Phf10 (PHD finger protein 10)
- Phf7 (PHD finger protein 7)
- Pkm (pyruvate kinase M1/2)
- Pkn1 (protein kinase N1)
- Prdm13 (PR/SET domain 13)
- Prdm16 (PR/SET domain 16)
- Prdm2 (PR/SET domain 2)
- Prdm6 (PR/SET domain 6)
- Prdm8 (PR/SET domain 8)
- Prdm9 (PR/SET domain 9)
- Prkaa1 (protein kinase AMP-activated catalytic subunit alpha 1)
- Prkaa2 (protein kinase AMP-activated catalytic subunit alpha 2)
- Prkaca (protein kinase cAMP-activated catalytic subunit alpha)
- Prkca (protein kinase C, alpha)
- Prkcb (protein kinase C, beta)
- Prkdc (protein kinase, DNA-activated, catalytic subunit)
- Prmt8 (protein arginine methyltransferase 8)
- Rad23a (RAD23 nucleotide excision repair protein A)
- Rad23b (RAD23 nucleotide excision repair protein B)
- Riox1 (ribosomal oxygenase 1)
- Riox2 (ribosomal oxygenase 2)
- Rnf20 (ring finger protein 20)
- Rps6ka4 (ribosomal protein S6 kinase A4)
- Rps6ka5 (ribosomal protein S6 kinase A5)
- Rsbn1 (round spermatid basic protein 1)
- Setbp1 (SET binding protein 1)
- Setd1a (SET domain containing 1A, histone lysine methyltransferase)
- Setd1b (SET domain containing 1B, histone lysine methyltransferase)
- Setd3 (SET domain containing 3, actin N3(tau)-histidine methyltransferase)
- Setd5 (SET domain containing 5)
- Setd6 (SET domain containing 6, protein lysine methyltransferase)
- Setd7 (SET domain containing 7, histone lysine methyltransferase)
- Setdb2 (SET domain bifurcated histone lysine methyltransferase 2)
- Sirt3 (sirtuin 3)
- Sirt5 (sirtuin 5)
- Slk (STE20-like kinase)
- Smyd2 (SET and MYND domain containing 2)
- Taf1 (TATA-box binding protein associated factor 1)
- Taf10 (TATA-box binding protein associated factor 10)
- Taf9 (TATA-box binding protein associated factor 9)
- Tgm2 (transglutaminase 2)
- Tp53bp1 (tumor protein p53 binding protein 1)
- Usp16 (ubiquitin specific peptidase 16)
- Usp22 (ubiquitin specific peptidase 22)
- Usp36 (ubiquitin specific peptidase 36)
- Usp49 (ubiquitin specific peptidase 49)

Genes annotated directly: involved in, IBA; IEA; ISO (6):
Actr5, Arid2, Brpf1, Kat2b, Prmt6, Rbbp7

Genes annotated directly: involved in, ISO (43):
Skp1, Rnf2, Ring1, Hdac2, Mta1, Yy1, Tet1, Uchl5, Bcor, Ube2a, Zfp110, Mcrs1, Kdm2b, Msl1, Gatad2a, Pcgf2, Wac, Slfn9, Jmjd6, Setd4, Foxa1, Rybp, Coprs, Pole3, Bmi1,
Atrx, Brd4, Suv39h2, Sirt6, Smarce1, Hdac4, Paxip1, Pax6, Actr8, Gatad1, Morc2, Tfpt, Smarcd2, Sfpq, Hdac1, Chrac1, Pml, Suds3

Genes annotated directly: involved in, ISS; ISO (11):
Brcc3 C20h6orf89 Chek1 Iws1 Myc Nudt5 Pcgf1 Pcgf6 Per1 Per2 Zbtb7a

Genes annotated directly: acts upstream of or within, ISO (16):
- Smyd1 (SET and MYND domain containing 1)
- Tcf3 (transcription factor 3)
- Gata3 (GATA binding protein 3)
- Foxp3 (forkhead box P3)
- Jdp2 (Jun dimerization protein 2)
- Hells (helicase, lymphoid specific)
- Baz2a (bromodomain adjacent to zinc finger domain, 2A)
- Men1 (menin 1)
- Pax7 (paired box 7)
- Ttf1 (transcription termination factor 1)
- Rere (arginine-glutamic acid dipeptide repeats)
- Tp63 (tumor protein p63)
- Klf1 (KLF transcription factor 1)
- Scmh1 (Scm polycomb group protein homolog 1)
- Pabpc1l (poly(A) binding protein, cytoplasmic 1-like)
- Irf4 (interferon regulatory factor 4)

Genes annotated directly: involved in, IBA; ISO (5):
- Actl6b (actin-like 6B)
- Mysm1 (myb-like, SWIRM and MPN domains 1)
- Rbbp4
- Rbbp4l1
- Ruvbl1 (RuvB-like AAA ATPase 1)

Genes annotated directly: involved in, IEA; IBA; ISO (7):
- Smarcb1
- Chd1l (chromodomain helicase DNA binding protein 1-like)
- Ino80e (INO80 complex subunit E)
- Chd3 (chromodomain helicase DNA binding protein 3)
- Chd4 (chromodomain helicase DNA binding protein 4)
- Ino80 (INO80 complex ATPase subunit)
- Ino80c (INO80 complex subunit C)

Genes annotated directly: involved in, ISS; IEA; ISO (4):
- Nr5a2 (nuclear receptor subfamily 5, group A, member 2)
- Pak1 (p21 (RAC1) activated kinase 1)
- Sox9 (SRY-box transcription factor 9)
- Top1 (DNA topoisomerase I)

GO term: chromatin remodeling
A dynamic process of chromatin reorganization resulting in changes to chromatin structure. These changes allow DNA metabolic processes such as transcriptional regulation, DNA recombination, DNA repair, and DNA replication.
Identifier: GO:0006338
Synonyms: chromatin modeling; chromatin modelling; chromatin remodelling
Parent terms: is a chromatin organization
Child terms with annotated genes: nucleosome organization (104); epigenetic regulation of gene expression (304); R-loop processing (10); transcription elongation-coupled chromatin remodeling (18); DNA repair-dependent chromatin remodeling (26)
